Organism: Homo sapiens
Source: Human Phenotype Ontology gene annotations

Genes with this phenotype in their diseases (69):
- PTDSS1 (phosphatidylserine synthase 1): Lenz-Majewski hyperostotic dysplasia (ORPHA:2658, very frequent)
- WRN (WRN RecQ like helicase): Werner syndrome (ORPHA:902, frequent)
- CLCN7 (Cl-/H+ antiporter 7): autosomal recessive osteopetrosis 4 (OMIM:611490, 2/2)
- DBR1 (debranching RNA lariats 1): Trichothiodystrophy (ORPHA:33364, occasional)
- DNAJC30 (DnaJ heat shock protein family (Hsp40) member C30): Williams syndrome (ORPHA:904, occasional)
- FKBP6 (FKBP prolyl isomerase family member 6 (inactive)): Williams syndrome (ORPHA:904, occasional)
- GTF2I (general transcription factor IIi): Williams syndrome (ORPHA:904, occasional)
- BAZ1B (bromodomain adjacent to zinc finger domain 1B): Williams syndrome (ORPHA:904, occasional)
- FAM111A (FAM111 trypsin like peptidase A): autosomal dominant Kenny-Caffey syndrome (OMIM:127000)
- AGXT (alanine--glyoxylate aminotransferase): primary hyperoxaluria type 1 (OMIM:259900)
- LMNA (lamin A/C): Atypical Werner syndrome (ORPHA:79474, occasional)
- MITF (melanocyte inducing transcription factor): coloboma, osteopetrosis, microphthalmia, macrocephaly, albinism, and deafness (OMIM:617306, 1/2)
- HSPG2 (heparan sulfate proteoglycan 2): Schwartz-Jampel syndrome (ORPHA:800, occasional)
- GTF2IRD2 (GTF2I repeat domain containing 2): Williams syndrome (ORPHA:904, occasional)
- MAP2K1 (mitogen-activated protein kinase kinase 1): melorheostosis (OMIM:155950)
- GNAS (GNAS complex locus): Pseudohypoparathyroidism type 1B (ORPHA:94089, occasional); Pseudohypoparathyroidism type 1A (ORPHA:79443, frequent); Pseudohypoparathyroidism type 1C (ORPHA:79444, occasional)
- ERCC2 (ERCC excision repair 2, TFIIH core complex helicase subunit): Trichothiodystrophy (ORPHA:33364, occasional)
- DHCR24 (24-dehydrocholesterol reductase): desmosterolosis (OMIM:602398, 1/10); Desmosterolosis (ORPHA:35107, occasional)
- TCIRG1 (T cell immune regulator 1, ATPase H+ transporting V0 subunit a3): autosomal recessive osteopetrosis 1 (OMIM:259700, 1/1); Dysosteosclerosis (ORPHA:1782, very frequent)
- ERCC3 (ERCC excision repair 3, TFIIH core complex helicase subunit): Trichothiodystrophy (ORPHA:33364, occasional)
- SLC29A3 (solute carrier family 29 member 3): Dysosteosclerosis (ORPHA:1782, very frequent)
- AXIN1 (axin 1): craniometadiaphyseal osteosclerosis with hip dysplasia (OMIM:620558, 7/7)
- TARS1 (threonyl-tRNA synthetase 1): Trichothiodystrophy (ORPHA:33364, occasional)
- SLC26A2 (solute carrier family 26 member 2): Diastrophic dysplasia (ORPHA:628, very frequent)
- STX1A (syntaxin 1A): Williams syndrome (ORPHA:904, occasional)
- LEMD3 (LEM domain containing 3): Isolated osteopoikilosis (ORPHA:166119, very frequent)
- GBA1 (glucosylceramidase beta 1): Gaucher disease type 3 (ORPHA:77261, frequent)
- DMP1 (dentin matrix acidic phosphoprotein 1): Autosomal recessive hypophosphatemic rickets (ORPHA:289176, very frequent); hypophosphatemic rickets, autosomal recessive, 1 (OMIM:241520)
- MC4R (melanocortin 4 receptor): (OMIM:618406)
- RNF113A (ring finger protein 113A): Trichothiodystrophy (ORPHA:33364, occasional)
- TGFB1 (transforming growth factor beta 1): Camurati-Engelmann disease (OMIM:131300)
- LIMK1 (LIM domain kinase 1): Williams syndrome (ORPHA:904, occasional)
- MPLKIP (M-phase specific PLK1 interacting protein): Trichothiodystrophy (ORPHA:33364, occasional)
- TNFRSF11A (TNF receptor superfamily member 11a): Dysosteosclerosis (ORPHA:1782, very frequent)
- CTNNB1 (catenin beta 1): Osteopathia striata-cranial sclerosis syndrome (ORPHA:2780, very frequent)
- TRAPPC2 (trafficking protein particle complex subunit 2): Spondyloepiphyseal dysplasia tarda (ORPHA:93284, frequent)
- TBL2 (transducin beta like 2): Williams syndrome (ORPHA:904, occasional)
- CLIP2 (CAP-Gly domain containing linker protein 2): Williams syndrome (ORPHA:904, occasional)
- TBXAS1 (thromboxane A synthase 1): ghosal hematodiaphyseal dysplasia (OMIM:231095, 1/1)
- FLNA (filamin A): Otopalatodigital syndrome type 1 (ORPHA:90650, frequent); Otopalatodigital syndrome type 2 (ORPHA:90652, frequent)
- VPS37D (VPS37D subunit of ESCRT-I): Williams syndrome (ORPHA:904, occasional)
- METTL27 (methyltransferase like 27): Williams syndrome (ORPHA:904, occasional)
- PTH1R (parathyroid hormone 1 receptor): Blomstrand lethal chondrodysplasia (ORPHA:50945, very frequent)
- GTF2H5 (general transcription factor IIH subunit 5): Trichothiodystrophy (ORPHA:33364, occasional)
- LRP5 (LDL receptor related protein 5): Osteosclerosis-developmental delay-craniosynostosis syndrome (ORPHA:178377, very frequent)
- OSTM1 (osteoclastogenesis associated transmembrane protein 1): autosomal recessive osteopetrosis 5 (OMIM:259720, 2/2)
- FAM20C (FAM20C golgi associated secretory pathway kinase): lethal osteosclerotic bone dysplasia (OMIM:259775, 7/7)
- RFC2 (replication factor C subunit 2): Williams syndrome (ORPHA:904, occasional)
- TNFRSF11B (TNF receptor superfamily member 11b): juvenile Paget disease (OMIM:239000)
- RUNX2 (RUNX family transcription factor 2): cleidocranial dysplasia 1 (OMIM:119600)
- AARS1 (alanyl-tRNA synthetase 1): Trichothiodystrophy (ORPHA:33364, occasional)
- SLC4A2 (solute carrier family 4 member 2): osteopetrosis, autosomal recessive 9 (OMIM:620366, 1/1)
- BUD23 (BUD23 rRNA methyltransferase and ribosome maturation factor): Williams syndrome (ORPHA:904, occasional)
- TMEM270 (transmembrane protein 270): Williams syndrome (ORPHA:904, occasional)
- LRP4 (LDL receptor related protein 4): Sclerosteosis (ORPHA:3152, very frequent)
- CTSK (cathepsin K): pycnodysostosis (OMIM:265800); Pycnodysostosis (ORPHA:763, very frequent)
- DLX3 (distal-less homeobox 3): tricho-dento-osseous syndrome (OMIM:190320); Tricho-dento-osseous syndrome (ORPHA:3352, frequent)
- ELN (elastin): Williams syndrome (ORPHA:904, occasional)
- GTF2E2 (general transcription factor IIE subunit 2): Trichothiodystrophy (ORPHA:33364, occasional)
- NCF1 (neutrophil cytosolic factor 1): Williams syndrome (ORPHA:904, occasional)
- LPIN2 (lipin 2): Majeed syndrome (ORPHA:77297, frequent)
- CARS1 (cysteinyl-tRNA synthetase 1): Trichothiodystrophy (ORPHA:33364, occasional)
- AMER1 (APC membrane recruitment protein 1): Osteopathia striata-cranial sclerosis syndrome (ORPHA:2780, very frequent)
- GTF2IRD1 (GTF2I repeat domain containing 1): Williams syndrome (ORPHA:904, occasional)
- EIF4H (eukaryotic translation initiation factor 4H): Williams syndrome (ORPHA:904, occasional)
- STX16 (syntaxin 16): Pseudohypoparathyroidism type 1B (ORPHA:94089, occasional)
- BMP1 (bone morphogenetic protein 1): osteogenesis imperfecta type 13 (OMIM:614856, occasional)
- SOST (sclerostin): SOST-related sclerosing bone dysplasia (OMIM:239100); Sclerosteosis (ORPHA:3152, very frequent)
- ENPP1 (ectonucleotide pyrophosphatase/phosphodiesterase 1): Autosomal recessive hypophosphatemic rickets (ORPHA:289176, very frequent)

Genes in whose patients this phenotype was looked for and not seen (2):
- GTF2E2 : trichothiodystrophy 6, nonphotosensitive (OMIM:616943, 0/2)
- LRRK1 : osteosclerotic metaphyseal dysplasia (OMIM:615198, 0/1)

Further genes annotated to more specific terms (50):
ACP5, ANKH, ANO5, AP1S2, BORCS5, CA2, CSF1R, DLK1, DVL1, EBP, EIF2AK3, ERCC6, ERCC8, FBXO22, FERMT3, GJA1, HGSNAT, HHAT, HMGA2, IKBKG, KARS1, KL, LBR, LRP6, LRRK1,
MAP3K7, MEG3, MTAP, NAGLU, NGLY1, NOTCH3, PHEX, PLEKHM1, RBL2, RTL1, SETBP1, SFRP4, SGSH, SIK3, SLC34A2, SLC39A14, SNX10, SQSTM1, SRCAP, TBCE, TMEM53, TNFSF11, TONSL, TRPS1, VCP

Phenotype: Increased bone mineral density
An abnormal increase of bone mineral density, that is, of the amount of matter per cubic centimeter of bones which is often referred to as osteosclerosis. Osteosclerosis can be detected on radiological examination as an increased whiteness (density) of affected bones.
Identifier: HP:0011001
Synonyms: Increased bone density; Osteosclerosis; Osteosclerosis of bones
Parent terms: is a Abnormality of bone mineral density
Child terms with annotated genes: Sclerotic scapulae (2); Sclerosis of skull base (17); Sclerosis of hand bone (12); Increased skull ossification (8); Craniofacial osteosclerosis (16); Cortical sclerosis (5); Patchy osteosclerosis (4); Increased bone density with cystic changes (2); Generalized osteosclerosis (9); Metacarpal diaphyseal endosteal sclerosis (1); Increased density of long bones (13); Osteopoikilosis (2); Osteopetrosis (23); Clavicular sclerosis (2); Sclerosis of foot bone (4)
